# 19204204-SupplementaryTable1

Organism: Homo sapiens
Source: Harmonizome dataset GeneSigDB Published Gene Signatures
Set type: PubMedID
Association: gene-PubMedID associations by PubMedID of publication reporting gene signature
Measurement: association by data aggregation

Genes (1125):
ABAT, ABCC11, ABCC3, ACAT1, ACOT1, ACOT7, ACOX2, ACSS1, ACTA1, ACTB, ACTL8, ACTR3B, ADAM33, ADAMDEC1, ADGRA3, ADGRB2, ADGRG1, ADIRF, ADPRHL1, ADRA2C, AGO2, AGO4, AGR2, AGR3, AGT,
AHNAK, AHR, AIFM1, AK2, AK3, AK5, AKAP1, AKR1A1, AKR7A3, ALG5, ALG8, AMFR, AMPD2, AMZ2, ANAPC11, ANKRD22, ANKRD27, ANLN, ANXA3, AP4M1, APBB2, APMAP, APOBEC3B, AR, AREG,
ARF1, ARHGDIB, ARL6IP1, ARMCX2, ARNT2, ARPC1B, ARPC5L, ASB9, ASF1A, ASH2L, ASPHD1, ASPM, ASS1, ATAD2, ATAD5, ATF5, ATOSA, ATOX1, ATP2B1, ATP2C2, ATP5IF1, ATP5MC1, ATP5PO, ATP6AP1, ATP6V0A4,
ATP6V1B2, ATXN10, AURKA, B3GNT5, BACE2, BAG1, BAG4, BAHCC1, BAMBI, BCAS1, BCL2L14, BEST4, BEX1, BEX2, BFSP1, BIK, BIRC2, BIVM, BLVRA, BMERB1, BMP7, BOC, BRCA1, BRF2, BRI3,
BRI3BP, BRME1, BSDC1, BSPRY, BTF3, BTG3, BTN2A2, BUB1, BUB3, BUD13, BZW1, C11orf24, C3orf18, C3orf52, C4A, C8orf33, C8orf34, C8orf44, CA8, CACNA1G, CALB1, CALCA, CALCOCO2, CALHM6, CALML4,
CALML5, CAMK2N1, CAND2, CAP2, CAPN13, CAPN6, CARD14, CARTPT, CASP1, CASP3, CASP7, CBLN4, CBR1, CBR3, CBR4, CCDC43, CCDC73, CCDC77, CCDC88B, CCDC91, CCL24, CCNB2, CCND1, CCNE1, CCNH,
CD38, CD3D, CD4, CD58, CD59, CDC123, CDC6, CDCA5, CDCA7, CDH1, CDK2, CDKN2A, CDKN2D, CDKN3, CDT1, CDV3, CEBPG, CELSR1, CENPA, CENPE, CENPF, CENPM, CENPN, CENPS, CENPU,
CEP350, CEP68, CERS2, CES2, CETN3, CFB, CGA, CGN, CGNL1, CHAF1B, CHCHD2, CHCHD5, CHI3L1, CHI3L2, CHKA, CHMP2B, CHODL, CHRDL2, CHST2, CHURC1, CIRBP, CITED4, CKLF, CKMT1A, CKS2,
CLDN23, CLDN3, CLDN4, CLDN8, CLGN, CLIC6, CLIP4, CLNS1A, CLTC, CLU, CMAS, CMC2, CMSS1, CMTM6, CMTM7, CNIH1, CNIH4, CNKSR3, CNOT10, CNOT2, CNOT7, CNP, CNTNAP2, COASY, COL11A2,
COL4A5, COL9A1, COL9A3, COMMD10, COMMD5, COPS7B, COQ2, CORO6, COX14, COX17, COX20, COX5A, COX6A1, COX6C, COX7A2, COXFA4L3, CPAMD8, CPB1, CPEB3, CPEB4, CPSF3, CREB3L4, CRIP1, CRYBG1, CRYZ,
CSE1L, CSK, CSRP1, CSRP2, CST6, CSTB, CTAG2, CTBP2, CTNNA1, CTNNAL1, CTNND2, CTPS1, CTSA, CTSS, CTSV, CTTN, CX3CL1, CXCL9, CXXC4, CXXC5, CYB561, CYB5A, CYB5D2, CYB5R1, CYC1,
CYP2A13, CYP4X1, CYRIB, DACH1, DAP3, DAPP1, DAZAP2, DBF4, DBI, DBN1, DBNDD2, DCPH1, DCPS, DCUN1D5, DDHD2, DDX17, DEF6, DGKI, DHCR7, DHRS7, DIRC1, DLK1, DLX5, DNAJA4, DNAJC1,
DNAJC12, DNAJC15, DNAJC19, DNALI1, DNMT1, DNMT3L, DNPH1, DQX1, DRC9, DSP, DTL, DUSP23, DUSP4, DUSP6, DVL1, DYRK4, EAF2, ECHDC1, ECHDC3, ECSIT, EEF1A2, EFHC1, EFNA4, EFS, EFTUD2,
EIF4A3, EIF4EBP1, EIF4G1, EIF4G3, ELAC1, ELAPOR1, ELL2, ELL3, ELOVL5, EMC8, EMG1, EN1, ENAH, ENDOD1, ENKD1, ENOX1, ENY2, EPHX2, EPN3, ERBB2, ERLIN2, ESF1, ESR1, ETFA, EXO1,
EXOSC9, EXT2, EZH2, F9, FA2H, FAAH2, FABP7, FADD, FAM107B, FAM111A, FAM117A, FAM120A, FAM216A, FAM222B, FAM241A, FAM3A, FAM3B, FAM3C, FANCA, FANCE, FBL, FBP1, FBRS, FBXL20, FBXO16,
FBXO25, FCRL5, FDXR, FEM1B, FGF12, FGF13, FHOD1, FIRRM, FKBP11, FOLR1, FOXA1, FOXC1, FOXD1, FOXP1, FTO, FUBP1, FUCA1, FXYD6, FYCO1, FZD10, FZD7, FZD9, GABARAPL2, GALE, GALNT14,
GALNT2, GALNT7, GAMT, GAPDH, GARS1, GART, GATA3, GATM, GBA1, GDI2, GGA1, GINS3, GKAP1, GLCCI1, GLG1, GNB4, GPATCH1, GPR160, GPRC5C, GPSM2, GPT, GPT2, GPX7, GRB14, GRB7,
GSC, GSE1, GSK3B, GSTA2, GSTK1, GSTM3, GSTP1, GSTT1, GTF2IP1, GTF3A, GTPBP3, GTPBP4, H1-0, H1-2, H2AC15, H2AC6, H2AC8, H2AZ1, H2AZ2, H2BC10, H2BC11, H2BC12L, H2BC13, H2BC14, H2BC17,
H2BC3, H2BC5, H2BC6, H3-3B, H3-7, HACL1, HAGH, HBG1, HDAC2, HDC, HEATR3, HEATR6, HEBP1, HEXIM1, HINT1, HIPK2, HM13, HMBOX1, HMGB3, HNRNPDL, HOXA5, HOXA7, HOXB2, HOXB6, HOXB7,
HOXC10, HOXC13, HOXC9, HOXD3, HPS3, HSD17B2, HSF1, HSPA14, HSPA2, HTATIP2, ICMT, ID4, IDH2, IDS, IFI44, IFI6, IFIT5, IFITM1, IFT88, IGBP1, IGFALS, IGFBP2, IGLL1, IL13RA1, IL17B,
IL23A, IL6ST, ILF2, IMP3, IMPA2, INAVA, ING2, INHBB, INPP4B, INSM1, INTS4, IQCE, IQCN, IQGAP2, IRF4, IRX4, ISCA2, ISG15, ISG20, ITGB4, ITPRID2, JAKMIP1, JCHAIN, JPT1, KAT6A,
KATNA1, KCNC2, KCNN4, KCNS3, KCTD1, KCTD3, KDELR2, KIF24, KIN, KIT, KLK10, KLK5, KLK6, KLK7, KLK8, KREMEN2, KRT13, KRT15, KRT17, KRT18, KRT23, KRT37, KRT6B, LAMA3, LAMB3,
LAMP5, LAPTM4B, LAX1, LBR, LCE1C, LCORL, LDHB, LDLRAD4, LETMD1, LFNG, LGALS2, LGR6, LIMA1, LIMD2, LNX1, LONP2, LRIG1, LRP8, LRRC17, LSM1, LTB, LY6D, LYN, MACIR, MACROH2A1,
MAD2L1, MAEL, MAGEA12, MAGEA3, MAGEA4, MAGED2, MAGI3, MAL2, MAN2B1, MAOA, MAP9, MARCO, MCM2, MCM3, MESP1, METRN, MFAP2, MFGE8, MGAT4B, MID1, MIEN1, MINDY1, MMP1, MMP7, MNAT1,
MND1, MORC2, MORC4, MRAS, MREG, MRFAP1, MRPL14, MRPL15, MRPL27, MRPL34, MRPL43, MRPL45, MRPL48, MRPL58, MRPL9, MRPS14, MRPS15, MRPS17, MRPS21, MRPS25, MRPS31, MRPS6, MS4A1, MSH2, MSH3,
MSMB, MTA1, MTA3, MTCH1, MTFR2, MTHFD1, MTMR2, MUC1, MUC20, MUM1, MXI1, MYB, MYBL1, MYBL2, MYDGF, MYO10, MYO6, NANS, NARF, NARS2, NAT1, NAT2, NAV2, NDC80, NDE1,
NDRG2, NDUFA7, NDUFB1, NDUFB10, NDUFB2, NDUFB5, NDUFB6, NDUFC2, NEBL, NEK2, NEK6, NELL2, NEURL1, NFE2L3, NFIA, NFIB, NIBAN1, NINJ1, NIPSNAP3A, NLRP2, NME1, NMI, NOP53, NPDC1, NPEPPS,
NPY, NRAS, NREP, NRIP1, NSD3, NTF3, NTN4, NUCB2, NUDCD1, NUDT5, NUDT6, NUF2, NXPE3, OCIAD2, OFD1, OGFRL1, OGT, OPLAH, ORMDL3, OSBPL3, OSR2, OSTF1, P2RY10, P2RY2, PADI2,
PAGR1, PAPSS2, PAQR4, PARD6A, PARP1, PARP9, PAXIP1, PBK, PBX3, PCDHB11, PCDHB16, PCDHB2, PCM1, PCNA, PDCD1, PDCD10, PDCD4, PDCD5, PDHA1, PDIA4, PDSS1, PDXDC1, PDXK, PEG10, PER2,
PERP, PEX1, PFDN2, PFDN5, PGCKA1, PGM1, PHB2, PHGDH, PHYH, PIGT, PIM2, PISD, PITPNC1, PKIB, PLAAT1, PLAC8, PLCB1, PLCXD1, PLEK2, PLEKHH3, PLOD1, PNLIPRP2, PNMA3, PNPLA3, POLB,
POLR2F, POLR2H, POMC, POP4, POP7, PPFIA1, PPFIBP2, PPHLN1, PPIF, PPIL1, PPOX, PPP1R16A, PPP1R3C, PPP2R2D, PPP2R5A, PRAME, PRC1, PRKACB, PRKCI, PRKX, PRNP, PROSER1, PRPF18, PRPSAP1, PRR13,
PRSS12, PRSS16, PRSS33, PSD3, PSMA3, PSMA7, PSMB1, PSMB4, PSMC5, PSMC6, PSMD12, PSMD3, PSPH, PTGER3, PTHLH, PTK6, PTPN4, PTPN7, PTPRF, PTPRN2, PTPRT, PTRH2, PTS, PTTG1, PUM3,
PURB, PXDNL, PXMP2, PYCARD, PYCR1, QPRT, QSOX1, RAB11FIP1, RAB11FIP4, RAB13, RAB27A, RAB30, RAB34, RAB35, RAB39B, RAB3A, RAB3IP, RAB4B, RABEP1, RABGAP1L, RABL6, RACGAP1, RAD17, RAD51, RAD51AP1,
RAD52, RAD54L, RANBP1, RARRES1, RBBP7, RBBP8, RBM8A, RBX1, RCC1, RDX, REEP6, REG1A, RELB, REPIN1, REPS2, RESF1, RETREG1, RFC4, RGS10, RHBDL2, RIBC2, RIC8A, RIDA, RIGI, RIT1,
RLN2, RNF135, RNF43, RNF7, ROPN1, RPA3, RPL11, RPL15, RPL19, RPL23A, RPL26, RPL29, RPL36, RPL36AL, RPS16, RPS4Y1, RRAGA, RRAGD, RRM1, RRM2, RSU1, RTF2, RTL6, RTN4IP1, S100A11,
S100A14, S100A16, S100A9, SAE1, SALL2, SAR1A, SAR1B, SCCPDH, SCIN, SCML1, SCPEP1, SCRIB, SDC1, SDCCAG8, SEC11C, SEC61G, SELENOW, SEM1, SEMA3B, SEMA3C, SERP1, SERPINA5, SERPINB5, SFRP1, SGCD,
SGCE, SH3BGRL, SIGLEC12, SINHCAF, SIT1, SKIC8, SLC12A9, SLC13A3, SLC16A6, SLC18B1, SLC19A2, SLC1A1, SLC1A2, SLC24A3, SLC25A29, SLC25A4, SLC27A2, SLC27A5, SLC39A4, SLC39A6, SLC40A1, SLC41A3, SLC5A6, SLC6A4, SLITRK6,
SMAD2, SMCHD1, SMIM14, SMIM19, SMO, SMPD3, SMR3A, SMU1, SNF8, SNPH, SNRPB2, SNRPD1, SNRPD3, SNRPG, SNX7, SOBP, SOD2, SORCS1, SOX4, SOX9, SPACA9, SPAG5, SPMIP5, SQLE, SQOR,
SREBF1, SRI, SRPK1, SSR4, ST6GALNAC2, STARD3NL, STARD7, STAT1, STC2, STK24, STMN1, STX1A, STX3, STYX, SUGT1, SUMF1, SUV39H2, SYCP2, SYNGR1, SYT17, SYTL2, TAF1B, TANC2, TARBP1, TARS1,
TASOR2, TATDN1, TBC1D14, TBCA, TBL1XR1, TBX1, TBX3, TCAP, TCEAL1, TCEAL4, TCEAL5, TCF3, TCF7L2, TCP1, TDRD7, TENT4B, TENT5C, TESK2, TFAP2B, TFCP2L1, TFF1, TFF3, TFRC, TGFBR3, THAP12,
THSD4, THYN1, TIMELESS, TIMM9, TIPIN, TK1, TLE2, TLR5, TLR7, TM4SF18, TMA7, TMC6, TMEM101, TMEM121, TMEM126A, TMEM131L, TMEM132A, TMEM135, TMEM139, TMEM141, TMEM14A, TMEM186, TMEM25, TMEM45B, TMPRSS5,
TMSB10, TNFRSF17, TNFRSF21, TNFSF4, TNNI2, TOB1, TOM1L1, TOMM7, TOP1MT, TOP2A, TOP2B, TP53BP2, TP53INP1, TPD52L1, TRAF2, TRAF4, TRAPPC2, TRAPPC4, TRH, TRIM17, TRIM2, TRIM24, TRMT1, TRPS1, TSG101,
TSPAN12, TSPAN13, TSPAN31, TSPAN9, TSPO, TTC12, TTK, TTLL12, TTLL4, TTYH1, TUBB3, TULP3, TXN, TYMS, TYW1, TYW2, UBE2E3, UBE2T, UBE2Z, UBL5, UBN1, UCHL1, UCHL3, UCN, UGT2B7,
UNC13D, VAMP8, VAPA, VAV1, VAV3, VCX, VDAC2, VGLL1, VPS37B, VSX1, VWA1, WASHC5, WDR26, WDR59, WDR6, WNT3, WNT6, WSB2, WWP1, WWP2, XBP1, XYLT2, YBX2, YBX3, YIF1A,
ZBED3, ZBTB4, ZCRB1, ZDHHC13, ZDHHC14, ZFHX4, ZFTRAF1, ZFYVE21, ZNF133, ZNF165, ZNF24, ZNF318, ZNF432, ZNF462, ZNF552, ZNF606, ZNF614, ZNF639, ZNF649, ZNF688, ZNF7, ZNF706, ZNF783, ZNHIT3, ZSCAN18

Study: PMID:19204204
Link: http://genesigdb.org/genesigdb/signaturedetail.jsp?signatureId=19204204-SupplementaryTable1
